# maintenance of protein location in cell cortex

Organism: Drosophila melanogaster
Source: Gene Ontology annotations
Aspect: biological process
Evidence codes: IMP mutant phenotype

A process in which a protein or protein complex is maintained in a specific location in the cell cortex.

Genes annotated directly (1):
- Rok (Rho kinase): involved in, IMP PMID:12105185

Identifier: GO:0032065
Parent terms: is a maintenance of protein location in cell
